Organism: Homo sapiens
Source: Orphanet rare diseases and associated genes

Associated genes (1):
- ZMPSTE24 (zinc metallopeptidase STE24): disease-causing germline mutation(s), PMID:12913070 PMID:18435794

Disease: Mandibuloacral dysplasia with type B lipodystrophy
Identifier: ORPHA:90154
Parent terms: is a Mandibuloacral dysplasia
